Organism: Homo sapiens
Source: ChEA3 tissue library, pancreas
Content: genes co-expressed with the factor in samples of this tissue

Co-expressed genes (300):
CLEC14A, CASQ2, CHRDL2, PSD, MRGPRF, SYNPO2, TNS1, MYH11, ADAMTS8, SYNM, AOC3, LMOD1, SPARCL1, DES, HSPB7, CPXM2, SGCA, PLIN4, ACTG2, CNN1, HSPB6, ACVRL1, POPDC2, ASB2, ITPKB,
FOXF1, TNFSF12, TACR2, DAAM2, SMYD1, IRAG1, RGMA, NTN1, SORBS1, ZBTB4, PPP1R12B, EMILIN1, MYLK, ATP1A2, ANGPTL2, CBX7, KANK2, MAB21L2, CCDC92B, MYOCD, VWF, HMCN2, CSRP1, SEMA3G, PDZRN4,
TIE1, ZBTB47, SOD3, SSC5D, JPH2, PLVAP, CHRM2, ENG, FBXO32, FBXL22, CDH5, FBXW4, ADGRA2, C4A, ELN, SMOC2, PGM5, AC093787.1, CACNA1H, BOC, PLN, SYNC, SMTN, LIMS2, PDZRN3,
PHYHIP, IGHV1OR16-1, KCNH2, PINK1, FILIP1, ITGA9, RP11-195C7.3, CSPG4, CCDC70, C1R, PODN, SLC2A4, FCN3, GOLGA8CP, NXPH3, AC096649.1, SCN4B, PCP4L1, PRIMA1, CBX3P8, RP11-363H12.1, OR1R1, RP11-700P18.2, OR7E37P, RP1-144C9.2,
S1PR1, CIR1P3, ITGA7, C1QTNF5, CRTC3, ZCCHC24, CYS1, HSPE1P2, C2orf69P1, OLFML2B, RP11-809H16.3, OR52N3P, RP11-609L23.2, OR10AE3P, RP11-97O12.3, OR5BT1P, MED28P8, ANGPTL1, RPL17P40, LDB3, HIGD1AP8, RP11-158I9.1, HIGD1C, RFESDP1, MS4A13,
RP11-112J1.1, RP1-290I10.2, COX8C, OR4C1P, RP11-113K21.1, CTD-2014N11.1, RP11-432I13.6, RP11-132G19.3, PRELP, RP11-401F2.2, EIF4A1P3, OR4A40P, AC136612.1, ESAM, RPL12P6, CTD-2028E8.1, HLX, FIBIN, RP11-730A19.7, RP11-1042B17.2, RP11-366I13.3, AP000889.2, FHP1, RP11-333A23.2, RP11-234N17.1,
SCGB1D2, OR7E111P, FAM167B, TMEM273, FLNC, AP000797.2, HMGN2P40, GRPEL2P2, MEF2D, H3-5, RP4-575N6.2, RP11-270L13.1, RP11-1281K21.3, RP11-306I1.1, CHRNA3, AC013267.1, RP11-69M1.4, RPL13P, MTND5P23, SOX18, AC007389.2, RP11-347H15.5, IGHV4-59, MTATP6P13, CTD-2410N18.1,
RP5-1136G2.1, IGBP1P1, RP11-214K3.25, RP11-401E9.3, SAA3P, RP11-793K1.1, LRIG1, FRMD8P1, ADCY5, RP11-108B14.4, DUTP5, RP11-402L1.12, KLHL38, CTD-2182N23.1, RPEL1, RP11-51L5.1, RHOJ, IL17C, FBLN5, RPL11P5, SYNPO, GGTA2P, HSPB2-C11orf52, RP11-151H2.3, RP5-1068B5.1,
RP11-429A20.2, AOC4P, PPP1R2P10, RPS15AP17, BMP8A, PDE6H, RP11-234B24.5, AC133551.1, EFCC1, RP11-195C7.2, MRPS21P1, NMNAT1P1, EI24P1, ASPN, VMO1, RP11-277B15.1, RP11-434J24.2, RPS15AP40, HIC1, RP11-115M14.1, RP5-1050K3.3, RP11-113C12.8, NXT1P1, OR51A3P, RP11-109L13.1,
GTF3AP6, RP11-671E7.1, PGAM1P11, PDGFRB, RP11-119H12.1, RPLP1P13, C2CD4D, RP11-227H15.7, RP11-254G11.1, SCT, RP11-439A17.5, RP11-71C5.2, RP1-196A12.1, GS1-388B5.4, SPATA45, DEXI, TEX12, PPP1R1AP1, RPL13AP, OR3A3, COX5AP2, OR7E43P, RP4-612B18.1, RPS7P2, RBMX2P3,
RPL29P28, YPEL5P2, RP11-67P15.1, RP11-504P24.5, LRRC74A, RPL13P6, RPS27P25, TECPR2, CHRNE, OR4N2, GPR4, PPIAL4C, RP11-428G5.1, RPL34P1, RAB42P1, APLNR, SPTLC1P4, RP11-597K23.1, PLA2G5, SAR1AP3, IL26, GPR61, MCAM, CTC-550B14.1, TVP23BP1,
CTD-2086L14.1, CTD-2515H24.1, RP11-175E9.2, PECAM1, TSPAN11, MAPKAPK2, PTPRB, HSPE1P1, RP11-15B17.2, EIF4A1P13, RP11-5O23.1, OR7E106P, OR8T1P, ZFYVE9P1, RPL21P116, RPL17P45, RPL21P50, PNLIPP1, RPL17P37, NDUFS5P3, RPS2P52, RP11-578F21.3, RP11-326E7.1, C1orf141, REREP2Y

Transcription factor: NKX2-3 (NK2 homeobox 3)
